proteasome regulatory particle, lid subcomplex
Arabidopsis thaliana, Gene Ontology annotations

The subcomplex of the proteasome regulatory particle that forms the peripheral lid, which is added on top of the base subcomplex.

Identifier: GO:0008541
Parent terms: is a protein-containing complex; part of proteasome regulatory particle
Aspect: cellular component
Evidence codes: IBA biological aspect of ancestor; IEA electronic annotation

Genes annotated directly (2):
- DSS1(V) (DSS1 homolog on chromosome V): part of, IEA
- DSS1(I) (deletion of SUV3 suppressor 1(I)): part of, IEA

Genes annotated directly: part of, IBA (14):
RPN13, RPN12a, RPN5B, AT5G23540, MEE34, EMB2719, AT4G19006, ATS9, RPN12b, AT4G24820, AT1G75990, RPN8A, AT5G45620, EMB2107
